Organism: Gallus gallus
Source: miEAA, miRBase Seed family mature

microRNAs (1):
gga-miR-1702

microRNA set: UUGCAUU
